Transcription factor: SNAPC5 (small nuclear RNA activating complex polypeptide 5)
Species: Homo sapiens
Database: ChEA3 tissue library, liver
Content: genes co-expressed with the factor in samples of this tissue

Co-expressed genes (300):
ACYP2, MRPL36, UCHL3, RP11-108M9.5, ACOT6, VMA12, CWC15, KCNE2, SNUPN, C11orf97, SRP54-AS1, CCDC196, CHMP4A, NUPR2, SERGEF, SYNJ2BP-COX16, RXYLT1, RP11-111F5.5, RP11-146B14.1, TMED6, MDP1, RP11-763B22.3, GCSHP5, SMIM2, MRPL46,
SAA4, RP11-134G8.6, RP11-81A22.5, GLUD1P3, MT1X, C10orf143, LINC00674, LILRA3, ZDHHC4, THTPA, LRRC74BNL, NOL12, AC144568.4, PRPF18, FTCDNL1, MED4, AAMDC, RNF2P1, RNASE4, TSTD3P, TEN1, OVCA2, MT1CP, SEPTIN14P19, PLGLB2,
C16orf46, RP11-204M4.2, GLUD1P2, UBXN8, RP11-903H12.5, COX7BP2, ERICH6, RP11-104G3.2, POLR1H, SAA2-SAA4, GPR146, RP3-461F17.3, RP11-262H14.11, AP002884.2, MT1DP, POLDIP2, EMG1, MED8, AC093642.5, CEP164P1, RBFA, WASHC2FP, ATE1OSP, ZC3HC1, RP11-17M15.2,
CD99P1, OR7E29P, ABHD16A, NT5C1B, SEC22B, NCOR1P1, AC000095.12, SRA1, TLCD4-RWDD3, SIGLEC22P, LMAN1L, SAA1, OR7E47P, RIOX1, RP11-1223D19.1, CFAP99, ERICH2, RP11-553K23.2, FXYD6-FXYD2, ZFP92, RPL13AP25, ST13P5, DYNLRB2, RP11-128B16.5, MRPL35P3,
ADRB3, RP11-702H23.2, RP11-23J9.7, RP11-475I24.9, CLDN34, HNRNPCP2, RP11-403I13.4, CALML3, RPL13P6, LRTM3, BMS1P7, OAZ3, RP11-505K9.4, RP11-369J21.13, RPL23AP51, FAM238A, COX20, SLC30A5, CCPG1, KIF9, GLUD1P6, ACSM5P1, AC005779.2, MIPEPP3, HNRNPA1P7,
C3orf80, TEX12, AC007228.8, ST13P6, AC025263.3, PSMB3P2, RP11-1036E20.7, PRIM2, RP11-727A23.1, ESRRAP2, ANKRD7, SIGLEC14, RP11-73B2.6, RP11-84A14.6, FBP2, ZP3RP, NUDT7, AC108938.5, BP-2171C21.2, RP11-834C11.7, RP11-214K3.25, PRR34, RP11-343C2.9, RP11-23J9.6, CTD-2547E10.6,
HMGB3P20, GCSHP3, GS1-124K5.8, SPINK7, PGBD4P3, OR5AK2, RP11-206L10.8, IDI2, CLCA4, RP11-343C2.7, RP5-1099D15.1, CCDC179, GPR79P, FAM238B, XX-FW81066F1.2, RP5-937E21.8, SLC71A3P, SMIM26, SMAD1, PFN1P3, FAM25A, HSFY2, HCG22, SCGB1A1, SLC25A52,
OFD1P6Y, RPL23AP87, PCBP2P1, RP11-382B18.5, BMS1P21, PTCHD3P1, BMS1P4, RP11-453E17.3, IMPA1P1, GJC3, MATN1, SPAAR, RP11-157L3.6, RP11-407P15.1, FADS2B, RP11-15B24.3, MUC22, RP11-1221G12.2, PIGBOS1, PKD1L3, RP11-25H11.1, RP11-697N18.3, RP11-236F9.2, RP11-98L12.2, RPS4XP16,
RP11-69H7.2, TRIM26BP, RP11-756A22.7, AC007389.1, ZNF839P1, CLCP1, RP11-741G21.1, SUGT1P3, ENPP7P4, TPTE2P5, CTD-2285G11.1, TMEM258, RP11-342A23.1, RPL23AP57, PPP1R2P2, PSPC1P1, RP11-403I13.9, RP11-43F13.1, AC018735.1, FAM25BP, RP11-353N4.5, RPSAP41, RP13-210D15.4, KIAA0040, LRRC77P,
SLC6A21P, RP11-145E5.5, RP11-96L14.7, ST3GAL1P1, CH17-478G19.2, LIAT1, RP3-454G6.2, RP11-77K12.5, AC213203.1, NSFL1C, AC010547.9, ATG101, INTS12, MRPS31, CENPBD1P, C6orf47, HNRNPA1P62, PSMD7, MISFA, PGA5, YTHDF3, AL365273.1, UBE2L2, C1QTNF9B, RP11-508N22.9,
CTC-490E21.12, API5P2, CCL27, ANTXRLP1, RP11-58C22.1, GJA9, IFITM4P, C3orf86P, RPS21P4, RPL7P60, GPS2, OR6M3P, RP11-10G12.2, H3P4, RP11-55J15.2, YWHAEP7, LRRC7, CTD-2207L17.1, RP1-302G2.5, RP11-212P7.1, AC092798.2, NUS1P2, OR10J7P, CTC-312O10.2, C3orf85,
NKAPP1, TSSK1B, MBLAC1, ASB15, ANKRD20A17P, ADAD2, SPTLC1P1, ULK4P2, RP11-346J10.2, CTD-2313N18.7, RP11-454P7.3, OR8T1P, CR848007.2, RP11-605P22.1, LRRC37A14P, RP11-574E24.3, WASHC2EP, RP3-465N24.5, RP11-403P17.5, ZNF705EP, RP4-614O4.11, HCG27, INHCAP, XXBAC-BPG181B23.6, ZNF705A
